Organism: Drosophila melanogaster
Source: Alliance of Genome Resources curated wild-type expression

Genes expressed here (1):
- gcm (glial cells missing): (early third instar larval stage, in situ reporter) PMID:21708145

Structure: neuroblast DPMm1
Type II neuroblast of the brain that produces a neuronal lineage that enters the neuropil in a posterior medial location at the level of protocerebral bridge glomeruli 1-3 (Viktorin et al., 2011; Andrade et al., 2019). Its primary lineage contributes to the fan-shaped body primordium (Riebli et al., 2013; Hartenstein et al., 2015). Its large secondary lineage produces numerous tracts with different trajectories, reaching many parts of the adult brain (Lovick et al., 2014; Ito et al., 2013; Yu et al., 2013). It produces larval glia that die by apoptosis before the adult stage, so that no adult glia are contributed by this neuroblast (Ren et al., 2018).
Identifier: FBbt:00050018
Synonyms: central complex neuroblast Z; FBP1; neuroblast DM1; neuroblast DPMm1
Parent terms: is a neuroglioblast; is a central complex neuroblast; is a neuroblast DPM
